SP1 (Sp1 transcription factor)
Homo sapiens, ChEA3 tissue library, adipose

Content: genes co-expressed with the factor in samples of this tissue

Co-expressed genes (300):
KDM3B, NSD3, BICRAL, DICER1, KANSL1L, NCOA1, SMARCA2, ITSN2, NR2C2, SECISBP2, CFLAR, EIF4EBP2, ALPK1, PCM1, FOXJ3, CLASP2, MDM4, BRAF, ATF7IP, DENND11, ZNF621, TRMT10B, PIAS1, ZKSCAN8, N4BP2L2,
PPP1R12B, STARD9, ZNF704, USF3, MLLT10, SYNRG, SIK2, TNRC6A, WNK1, DDX17, AFF1, RNF38, FIGN, PIKFYVE, ZC3H11A, SCAF11, BLTP1, GPR155, KRIT1, ATP9A, ZNF33A, OGT, ELK4, OGA, TAF8,
RMND5A, EPB41L2, ZNF292, GIT2, ELF2, PLEKHM3, MBTD1, PCF11, SOX5, XRN1, CRYBG3, ARHGAP21, INO80D, ASH1L, KLF3, BCL2, MRTFB, TACC1, KLHL3, POGZ, BRWD3, PER3, PHF3, ZNF160, TUT4,
B4GALNT2, LYST, SIN3A, UTRN, KDM7A, FRYL, ATG2B, SCAI, UBN2, SYNJ1, GOLGB1, RALGAPA2, KANSL1, ATXN1L, AKAP11, CAPS2, ZNF587, ZNF431, TFDP2, SGK3, KMT2E, GOLGA4, ZBTB37, KLHL24, NKTR,
GAB1, GPATCH8, BAZ2A, ARID4A, RELCH, DMTF1, ZNF280D, ZBTB44, KANSL3, CNTRL, CEP126, ZNF264, STAG3, HIPK3, INPP4A, SEC24B, MARF1, ENOSF1, PTGR3, HERC1, KMT2C, GARRE1, NRDE2, APOL6, WDFY2,
ZNF366, BRD10, ZNF592, KIF13A, MKLN1, SESTD1, PREX2, ZNF514, ABLIM1, MED13L, MCC, NPIPB4, TRAF6, BAZ2B, ESYT2, KIF16B, NBPF19, MARCHF6, NIPBL, ITSN1, NUP214, DNAAF9, C2CD2, KLF8, DIAPH2,
CYP2R1, CHD6, COL25A1, CH17-472G23.4, UBR5, FNIP2, SENP6, RBM28, ZSCAN30, DMD, CTNND1, KMT2A, ZNF347, AC024560.3, CACHD1, CDS2, RABGAP1L, GHR, NCBP3, PHC3, MON2, UBR3, SHROOM4, EXOC6B, POU2F1,
ARHGAP31, PPP1R9A, CEP68, TCEANC2, PHLDB2, GTF2I, SCAND2P, SCAPER, AR, MAML2, RP11-632K20.7, AGO3, NHSL2, ZNF655, ZNF7, GABPB2, SLK, EBF1, ZNF471, PBRM1, NFX1, FAM13A, ZNF736, TPR, RBSN,
SETD7, SMARCC2, MYCBP2, HECTD4, ERICH1, SETD5, ABCA10, SH3D19, DGKE, DNHD1, FAM117B, CEP95, ZFP14, EP400P1, TTC17, TJP1, CREBRF, HELZ, SPEF2, CTD-2245F17.3, RP11-274B21.1, HEATR5B, MPDZ, PTPRM, PKN2,
ZNF236, ZFYVE26, MTMR12, GATAD2B, LATS1, SASH1, GAB2, MPV17L, YTHDC2, REV1, RBMS2, NBPF10, CHD9, TSHZ2, MAGI1, MYSM1, ATF7IP2, BMPR2, VPS13C, DYRK1A, SMG1, GIGYF2, ZDHHC21, ZEB2, SMAD4,
MLH3, SORBS1, DDHD1, DPP8, DDI2, DUSP16, CELF1, CILK1, FGD4, HP1BP3, RNPC3, GON4L, CEP162, CCDC186, ZFP3, CCDC66, ZNF493, KIDINS220, DOCK4, SPG11, ICE1, ANKRD12, TEAD1, RBMS3, SHPRH,
SMAD2, ANGEL2, NFAT5, AGO4, PROX2, NFIB, PLEKHA5, APBB2, FRMD4A, ATP2B4, TNS1, TEP1, BDP1, EFHC1, ARHGEF6, ZNF207, ZNF429, PCDHB13, FBXL20, ANKHD1-EIF4EBP3, ARHGEF7, FYCO1, VPS13D, ARNT, MCM9
